Disease: developmental and epileptic encephalopathy 93
Species: Homo sapiens
Database: GenCC gene-disease validity submissions
Identifier: MONDO:0020632

Genes (2):
- ATP6V1B2 (ATPase H+ transporting V1 subunit B2): strong (autosomal dominant, Labcorp Genetics (formerly Invitae)) PMID:25915598 PMID:29158550
- ATP6V1A (ATPase H+ transporting V1 subunit A): moderate (autosomal dominant, Ambry Genetics); strong (autosomal dominant, Labcorp Genetics (formerly Invitae)) PMID:29668857; definitive (autosomal dominant, G2P) PMID:29668857 PMID:32045939; strong (autosomal dominant, PanelApp Australia) PMID:29668857
